# regulation of pH

Organism: Mus musculus
Source: Gene Ontology annotations
Aspect: biological process
Evidence codes: IC inferred by curator; IDA direct assay; IEA electronic annotation; IMP mutant phenotype; ISO sequence orthology; TAS traceable author statement

Any process involved in the maintenance of an internal equilibrium of hydrogen ions, thereby modulating the internal pH, within an organism or cell.

Genes annotated directly (24):
- Rogdi (rogdi homolog): acts upstream of or within, IMP PMID:38172607
- Slc9a3 (solute carrier family 9 (sodium/hydrogen exchanger), member 3): acts upstream of or within, IDA PMID:10666043 | involved in, IEA; ISO
- Ca4 (carbonic anhydrase 4): acts upstream of or within, IC PMID:14660577
- Atp6v0a4 (ATPase, H+ transporting, lysosomal V0 subunit A4): involved in, IEA; ISO
- Pdk2 (pyruvate dehydrogenase kinase, isoenzyme 2): involved in, IMP PMID:22360721
- Slc9a1 (solute carrier family 9 (sodium/hydrogen exchanger), member 1): acts upstream of or within, IDA PMID:10666043; IMP PMID:10673550 | involved in, IEA; ISO
- Slc4a10 (solute carrier family 4, sodium bicarbonate cotransporter-like, member 10): acts upstream of or within, IDA PMID:10993873
- Chp2 (calcineurin-like EF hand protein 2): acts upstream of or within, ISO PMID:12226101
- Wdr72 (WD repeat domain 72): acts upstream of or within, IMP PMID:35181734
- Pdk4 (pyruvate dehydrogenase kinase, isoenzyme 4): involved in, IMP PMID:22360721
- Slc9a2 (solute carrier family 9 (sodium/hydrogen exchanger), member 2): acts upstream of or within, IDA PMID:10666043 | involved in, IEA
- Slc9a7 (solute carrier family 9 (sodium/hydrogen exchanger), member 7): involved in, IEA; ISO
- Kcnj16 (potassium inwardly-rectifying channel, subfamily J, member 16): involved in, ISO
- Ca14 (carbonic anhydrase 14): acts upstream of or within, IC PMID:14660577
- Ca12 (carbonic anhydrase 12): acts upstream of or within, IC PMID:14660577
- Slc26a4 (solute carrier family 26, member 4): involved in, IMP PMID:16144965
- Slc4a4 (solute carrier family 4 (anion exchanger), member 4): acts upstream of or within, TAS PMID:9651366
- Ednrb (endothelin receptor type B): acts upstream of or within, IMP PMID:11413164
- Atp12a (ATPase, H+/K+ transporting, nongastric, alpha polypeptide): acts upstream of or within, IMP PMID:16525125
- Ca2 (carbonic anhydrase 2): acts upstream of or within, IC PMID:14660577
- Agtr1a (angiotensin II receptor, type 1a): involved in, ISO; IEA
- Edn1 (endothelin 1): acts upstream of or within, IDA PMID:11413164
- Slc26a9 (solute carrier family 26, member 9): acts upstream of or within, IDA PMID:15800055
- Atp6v1b1 (ATPase, H+ transporting, lysosomal V1 subunit B1): acts upstream of or within, IMP PMID:16174750; ISO | involved in, IMP PMID:17898041; ISO

Genes annotated directly: involved in, IEA (5):
Slc9a4 Slc9a6 Slc9a8 Slc9a5 Slc9a9

Further genes annotated to more specific terms (77):
- Atp6v0a2 (ATPase, H+ transporting, lysosomal V0 subunit A2)
- Atp6v1b2 (ATPase, H+ transporting, lysosomal V1 subunit B2)
- Cckbr (cholecystokinin B receptor)
- Slc9c1 (solute carrier family 9, subfamily C (Na+-transporting carboxylic acid decarboxylase), member 1)
- Cftr (CF transmembrane conductance regulator)
- Grn (granulin)
- Tmem106b (transmembrane protein 106B)
- Atp6v0d1 (ATPase, H+ transporting, lysosomal V0 subunit D1)
- Ca7 (carbonic anhydrase 7)
- Mapk1 (mitogen-activated protein kinase 1)
- Snapin (SNAP-associated protein)
- Slc7a11 (solute carrier family 7 (cationic amino acid transporter, y+ system), member 11)
- Vma22 (vacuolar ATPase assembly factor VMA22)
- Slc26a6 (solute carrier family 26, member 6)
- Slc45a2 (solute carrier family 45, member 2)
- Slc4a9 (solute carrier family 4, sodium bicarbonate cotransporter, member 9)
- Tmem87a (transmembrane protein 87A)
- Atp6v1d (ATPase, H+ transporting, lysosomal V1 subunit D)
- Atp6v1h (ATPase, H+ transporting, lysosomal V1 subunit H)
- Tmem9 (transmembrane protein 9)
- Atp6v0d2 (ATPase, H+ transporting, lysosomal V0 subunit D2)
- Cln6 (ceroid-lipofuscinosis, neuronal 6)
- Rnasek (ribonuclease, RNase K)
- Ttpa (tocopherol (alpha) transfer protein)
- Atp1a4 (ATPase, Na+/K+ transporting, alpha 4 polypeptide)
- Slc9b1 (solute carrier family 9, subfamily B (NHA1, cation proton antiporter 1), member 1)
- Rab39a (RAB39A, member RAS oncogene family)
- Gphr (golgi pH regulator)
- Avp (arginine vasopressin)
- Vma12 (vacuolar ATPase assembly factor VMA12)
- Slc4a2 (solute carrier family 4 (anion exchanger), member 2)
- Rab38 (RAB38, member RAS oncogene family)
- Atp4a (ATPase, H+/K+ exchanging, gastric, alpha polypeptide)
- Slc4a8 (solute carrier family 4 (anion exchanger), member 8)
- Tm9sf4 (transmembrane 9 superfamily member 4)
- Atp6v0c (ATPase, H+ transporting, lysosomal V0 subunit C)
- Fasl (Fas ligand)
- Avpr1b (arginine vasopressin receptor 1B)
- Trp53 (transformation related protein 53)
- Slc4a1 (solute carrier family 4 (anion exchanger), member 1)
- Slamf8 (SLAM family member 8)
- Tmem175 (transmembrane protein 175)
- Ppt1 (palmitoyl-protein thioesterase 1)
- Atp6ap2 (ATPase, H+ transporting, lysosomal accessory protein 2)
- Rab20 (RAB20, member RAS oncogene family)
- Atp5f1b (ATP synthase F1 subunit beta)
- Adcy10 (adenylate cyclase 10)
- Clcnkb (chloride channel, voltage-sensitive Kb)
- Aqp11 (aquaporin 11)
- Rab7 (RAB7, member RAS oncogene family)
- Avpr1a (arginine vasopressin receptor 1A)
- Tpcn2 (two pore segment channel 2)
- Oca2 (oculocutaneous albinism II)
- Clic4 (chloride intracellular channel 4)
- Slc26a3 (solute carrier family 26, member 3)
- Cln3 (CLN3 lysosomal/endosomal transmembrane protein, battenin)
- Atp4b (ATPase, H+/K+ exchanging, beta polypeptide)
- Lacc1 (laccase domain containing 1)
- Slc4a5 (solute carrier family 4, sodium bicarbonate cotransporter, member 5)
- Creg1 (cellular repressor of E1A-stimulated genes 1)
- Chp1 (calcineurin-like EF hand protein 1)
- Slc4a3 (solute carrier family 4 (anion exchanger), member 3)
- Vma21 (VMA21 vacuolar H+-ATPase homolog (S. cerevisiae))
- Lamp1 (lysosomal-associated membrane protein 1)
- Slc4a7 (solute carrier family 4, sodium bicarbonate cotransporter, member 7)
- Hvcn1 (hydrogen voltage-gated channel 1)
- Mapk3 (mitogen-activated protein kinase 3)
- Atp6ap1 (ATPase, H+ transporting, lysosomal accessory protein 1)
- Slc11a1 (solute carrier family 11 (proton-coupled divalent metal ion transporters), member 1)
- Ube3a (ubiquitin protein ligase E3A)
- Atp6v0a1 (ATPase, H+ transporting, lysosomal V0 subunit A1)
- Tcirg1 (T cell, immune regulator 1, ATPase, H+ transporting, lysosomal V0 protein A3)
- Slc12a5 (solute carrier family 12, member 5)
- Cln5 (ceroid-lipofuscinosis, neuronal 5)
- Lamp2 (lysosomal-associated membrane protein 2)
- Atp6ap1l (ATPase, H+ transporting, lysosomal accessory protein 1-like)
- Gpr39 (G protein-coupled receptor 39)

Identifier: GO:0006885
Synonyms: hydrogen ion homeostasis
Parent terms: is a monoatomic cation homeostasis; is a biological regulation
Child terms with annotated genes: pH reduction (8); pH elevation (1); regulation of intracellular pH (89)
